microRNA set: SLC25A18
Species: Homo sapiens
Database: miEAA, miRTarBase mature

microRNAs (2):
hsa-miR-148b-3p hsa-miR-335-5p
